MP_PATHOLOGICAL_NEOVASCULARIZATION
Mus musculus, MSigDB 2026.2.Mm, Mammalian Phenotype Ontology

the proliferation of blood vessels in abnormal tissues or in abnormal positions

Exact source: MP:0003711

Members (110):
- Myh9 (myosin, heavy polypeptide 9, non-muscle)
- Adam9 (ADAM metallopeptidase domain 9)
- Icam1 (intercellular adhesion molecule 1)
- Plat (plasminogen activator, tissue)
- Fancf (Fanconi anemia, complementation group F)
- Plg (plasminogen)
- Map3k1 (mitogen-activated protein kinase kinase kinase 1)
- Dll4 (delta like canonical Notch ligand 4)
- Rock2 (Rho-associated coiled-coil containing protein kinase 2)
- Sirt6 (sirtuin 6)
- Eda (ectodysplasin-A)
- Mmp2 (matrix metallopeptidase 2)
- Ap1g1 (adaptor protein complex AP-1, gamma 1 subunit)
- Vldlr (very low density lipoprotein receptor)
- Il10 (interleukin 10)
- Tgfa (transforming growth factor alpha)
- Cisd2 (CDGSH iron sulfur domain 2)
- Lif (leukemia inhibitory factor)
- Hpse (heparanase)
- Slc4a5 (solute carrier family 4, sodium bicarbonate cotransporter, member 5)
- Angptl4 (angiopoietin-like 4)
- Nostrin (nitric oxide synthase trafficker)
- Foxc1 (forkhead box C1)
- Cd46 (CD46 antigen, complement regulatory protein)
- Kat14 (lysine acetyltransferase 14)
- Ptgs2 (prostaglandin-endoperoxide synthase 2)
- Ifnar1 (interferon (alpha and beta) receptor 1)
- Cd82 (CD82 antigen)
- Bmper (BMP-binding endothelial regulator)
- Ccl2 (C-C motif chemokine ligand 2)
- Cd59a (CD59a antigen)
- Ppip5k2 (diphosphoinositol pentakisphosphate kinase 2)
- Gt(ROSA)26Sor (gene trap ROSA 26, Philippe Soriano)
- Vstm4 (V-set and transmembrane domain containing 4)
- Naxe (NAD(P)HX epimerase)
- Nos1 (nitric oxide synthase 1, neuronal)
- Fbn2 (fibrillin 2)
- Klhl20 (kelch-like 20)
- Cx3cr1 (C-X3-C motif chemokine receptor 1)
- Nadsyn1 (NAD synthetase 1)
- Ace2 (angiotensin converting enzyme 2)
- Sh3pxd2b (SH3 and PX domains 2B)
- Ccr2 (C-C motif chemokine receptor 2)
- Col4a1 (collagen, type IV, alpha 1)
- B230219D22Rik (RIKEN cDNA B230219D22 gene)
- Cbs (cystathionine beta-synthase)
- Dsc2 (desmocollin 2)
- Ppm1a (protein phosphatase 1A, magnesium dependent, alpha isoform)
- Lgr4 (leucine-rich repeat-containing G protein-coupled receptor 4)
- Ing5 (inhibitor of growth family, member 5)
- Itgb3 (integrin beta 3)
- Pax6 (paired box 6)
- Stk35 (serine/threonine kinase 35)
- Rfxap (regulatory factor X-associated protein)
- Mmp9 (matrix metallopeptidase 9)
- Amotl2 (angiomotin-like 2)
- Cxcr2 (C-X-C motif chemokine receptor 2)
- Il1rn (interleukin 1 receptor antagonist)
- Col6a3 (collagen, type VI, alpha 3)
- Nrarp (Notch-regulated ankyrin repeat protein)
- Ifng (interferon gamma)
- Foxe3 (forkhead box E3)
- Errfi1 (ERBB receptor feedback inhibitor 1)
- Angpt2 (angiopoietin 2)
- Ppp1r13l (protein phosphatase 1, regulatory subunit 13 like)
- Fign (fidgetin)
- Vegfb (vascular endothelial growth factor B)
- Rpl24 (ribosomal protein L24)
- Frem2 (Fras1 related extracellular matrix protein 2)
- Nos2 (nitric oxide synthase 2, inducible)
- Nrp1 (neuropilin 1)
- Bcl2 (B cell leukemia/lymphoma 2)
- Cd44 (CD44 antigen)
- F3 (coagulation factor III, tissue factor)
- Apoe (apolipoprotein E)
- Cdh13 (cadherin 13)
- Limk2 (LIM domain kinase 2)
- Ccr5 (C-C motif chemokine receptor 5)
- Flt1 (FMS-like tyrosine kinase 1)
- Kctd1 (potassium channel tetramerisation domain containing 1)
- Awat2 (acyl-CoA wax alcohol acyltransferase 2)
- Dstn (destrin)
- Mcph1 (microcephaly, primary autosomal recessive 1)
- Foxn1 (forkhead box N1)
- Anpep (alanyl aminopeptidase, membrane)
- Prph2 (peripherin 2)
- Adam17 (a disintegrin and metallopeptidase domain 17)
- Ehf (ets homologous factor)
- Relb (Relb proto-oncogene, NFKB subunit)
- Inhbb (inhibin beta-B)
- Ubac1 (ubiquitin associated domain containing 1)
- Optc (opticin)
- Mmp7 (matrix metallopeptidase 7)
- Spns2 (SPNS lysolipid transporter 2, sphingosine-1-phosphate)
- Nos3 (nitric oxide synthase 3, endothelial cell)
- Robo4 (roundabout guidance receptor 4)
- Plekha5 (pleckstrin homology domain containing A5)
- Lmx1b (LIM homeobox transcription factor 1 beta)
- Ecscr (endothelial cell surface expressed chemotaxis and apoptosis regulator)
- Itgb2 (integrin beta 2)
- Barx2 (BarH-like homeobox 2)
- Bmal1 (basic helix-loop-helix ARNT like 1)
- Tmem87a (transmembrane protein 87A)
- H2ax (H2A.X variant histone)
- Adam15 (ADAM metallopeptidase domain 15)
- Plau (plasminogen activator, urokinase)
- Nfil3 (nuclear factor, interleukin 3, regulated)
- Pgf (placental growth factor)
- Crb1 (crumbs family member 1, photoreceptor morphogenesis associated)
- Nodal (nodal growth differentiation factor)
